GO term: intestine smooth muscle contraction
Species: Homo sapiens
Database: Gene Ontology annotations
Description: A process in which force is generated within smooth muscle tissue, resulting in a change in muscle geometry. This process occurs in the intestine. Force generation involves a chemo-mechanical energy conversion step that is carried out by the actin/myosin complex activity, which generates force through ATP hydrolysis. The intestine is the section of the alimentary canal from the stomach to the anal canal. It includes the large intestine and small intestine.
Identifier: GO:0014827
Parent terms: is a phasic smooth muscle contraction; is a gastro-intestinal system smooth muscle contraction
Child terms with annotated genes: small intestine smooth muscle contraction (1)
Aspect: biological process
Evidence codes: IBA biological aspect of ancestor; IEA electronic annotation; IMP mutant phenotype

Genes annotated directly (4):
- HTR1D (5-hydroxytryptamine receptor 1D): involved in, IMP PMID:9186750
- HTR2B (5-hydroxytryptamine receptor 2B): involved in, IMP PMID:7599919; IMP PMID:9186750
- PTGER3 (prostaglandin E receptor 3): involved in, IBA
- TACR2 (tachykinin receptor 2): involved in, IEA

Further genes annotated to more specific terms (1):
SCN11A
